# pharyngeal system development (GO:0060037)

Organism: Rattus norvegicus
Source: miEAA, GO Annotations indirect mature

microRNAs (8):
- rno-miR-130a-3p
- rno-miR-290
- rno-miR-30a-5p
- rno-miR-30b-5p
- rno-miR-30c-5p
- rno-miR-30e-5p
- rno-miR-31a-5p
- rno-miR-382-5p
